Compounds and their targets, DGIdb
Organism: Homo sapiens

PMID28074661-Compound-US20158969342C84: IMPDH1 (TTD)
PMID28074661-Compound-US20169447134C85: IMPDH1 (TTD)
Urea and carbamate bioisostere derivative 13: IMPDH1 (TTD)
Urea and carbamate bioisostere derivative 15: IMPDH1 (TTD)
Urea and carbamate bioisostere derivative 2: IMPDH1 (TTD)
Carbamide derivative 6: IMPDH1 (TTD)
Mycophenolic acid/nucleotide derivative 6: IMPDH1 (TTD)
Mycophenolic acid/nucleotide derivative 8: IMPDH1 (TTD)
PMID28074661-Compound-US20120264760C81: IMPDH1 (TTD)
PMID28074661-Compound-WO2009018344C78: IMPDH1 (TTD)
Quinazolinone derivative 1: IMPDH1 (TTD)
Quinazolinone derivative 2: IMPDH1 (TTD)
Quinolone derivative 1: IMPDH1 (TTD)
Urea and carbamate bioisostere derivative 10: IMPDH1 (TTD)
Urea and carbamate bioisostere derivative 14: IMPDH1 (TTD)
Urea and carbamate bioisostere derivative 3: IMPDH1 (TTD)
Urea and carbamate bioisostere derivative 6: IMPDH1 (TTD)
Urea and carbamate bioisostere derivative 7: IMPDH1 (TTD)
Tyverb/Tykerb: IMPDH1 (TTD); EGFR (TTD); ERBB2 (TTD)
MERIMEPODIB: IMPDH1 (inhibitor; ChEMBL); IMPDH2 (inhibitor; GuideToPharmacology)
6-CL-PRT-BIOTIN: IMPDH2 (DTC)
Urea and carbamate bioisostere derivative 1: IMPDH2 (TTD)
MYCOPHENOLATE SODIUM: IMPDH2 (inhibitor; ChEMBL); IMPDH1 (inhibitor; ChEMBL)
MYCOPHENOLATE MOFETIL HYDROCHLORIDE: IMPDH2 (inhibitor; ChEMBL); IMPDH1 (inhibitor; ChEMBL)
AVN-944: IMPDH2 (inhibitor; ChEMBL, TdgClinicalTrial); IMPDH1 (inhibitor; ChEMBL, TdgClinicalTrial)
ETHIONAMIDE: INHA (inhibitor; ChEMBL)
GARETOSMAB: INHBA (inhibitor; ChEMBL)
SOTATERCEPT: INHBA (inhibitor; ChEMBL); ACVR2A (TALC, TdgClinicalTrial); TGFB1 (TTD)
STM 434: INHBE (TTD)
COMPOUND 5 [NOBLE ET AL., 1992]: INPP5A (inhibitor; GuideToPharmacology)
TURNAGAINOLIDE B: INPP5D (DTC)
ROSIPTOR: INPP5D (activator; ChEMBL, GuideToPharmacology, TTD)
3 ALPHA-AMINOCHOLESTANE: INPP5D (inhibitor; GuideToPharmacology)
AS1949490: INPPL1 (inhibitor; GuideToPharmacology)
NP-500: INS (TTD)
MK-1293: INS (TTD)
Insulin determir: INS (TTD)
Adjustable basal insulin: INS (TTD)
U300: INS (TTD)
Insulin-detemir: INS (TTD)
